# conjugate

Organism: Homo sapiens
Source: Harmonizome dataset GeneRIF Biological Term Annotations
Set type: biological term
Association: gene-biological term associations from literature-supported statements describing functions of genes
Measurement: association by literature curation

Genes (48):
- ABCC1 (ATP binding cassette subfamily C member 1 (ABCC1 blood group))
- ABCC4 (ATP binding cassette subfamily C member 4 (PEL blood group))
- ALCAM (activated leukocyte cell adhesion molecule)
- ATG12 (autophagy related 12)
- ATG5 (autophagy related 5)
- ATG7 (autophagy related 7)
- BBC3 (BCL2 binding component 3)
- BCHE (butyrylcholinesterase)
- CAPN1 (calpain 1)
- CD2AP (CD2 associated protein)
- CD37 (CD37 molecule)
- CD38 (CD38 molecule)
- CTAG1B (cancer/testis antigen 1B)
- CTBP1 (C-terminal binding protein 1)
- CTLA4 (cytotoxic T-lymphocyte associated protein 4)
- EGFR (epidermal growth factor receptor)
- ERBB2 (erb-b2 receptor tyrosine kinase 2)
- FYB1 (FYN binding protein 1)
- GSTP1 (glutathione S-transferase pi 1)
- GSTT1 (glutathione S-transferase theta 1)
- ICAM1 (intercellular adhesion molecule 1)
- ICAM3 (intercellular adhesion molecule 3)
- IFNA2 (interferon alpha 2)
- IFNG (interferon gamma)
- ITGAL (integrin subunit alpha L)
- KAT2A (lysine acetyltransferase 2A)
- MAP1LC3A (microtubule associated protein 1 light chain 3 alpha)
- MMP2 (matrix metallopeptidase 2)
- NCR3 (natural cytotoxicity triggering receptor 3)
- PDIA3 (protein disulfide isomerase family A member 3)
- PMEL (premelanosome protein)
- RAB27A (RAB27A, member RAS oncogene family)
- SKAP1 (src kinase associated phosphoprotein 1)
- SLC22A6 (solute carrier family 22 member 6)
- SQSTM1 (sequestosome 1)
- SYTL2 (synaptotagmin like 2)
- TAPBP (TAP binding protein)
- TNF (tumor necrosis factor)
- UBE2D2 (ubiquitin conjugating enzyme E2 D2)
- UBE2D3 (ubiquitin conjugating enzyme E2 D3)
- UBE2N (ubiquitin conjugating enzyme E2 N)
- UBE2S (ubiquitin conjugating enzyme E2 S)
- UCK1 (uridine-cytidine kinase 1)
- UGT1A1 (UDP glucuronosyltransferase family 1 member A1)
- UGT1A3 (UDP glucuronosyltransferase family 1 member A3)
- UGT1A4 (UDP glucuronosyltransferase family 1 member A4)
- UGT2B7 (UDP glucuronosyltransferase family 2 member B7)
- VIPR1 (vasoactive intestinal peptide receptor 1)
